Organism: Homo sapiens
Source: Enrichr library DSigDB
Set type: genes related to a drug: targets, kinase assay hits, perturbation signatures and literature links
Resource: http://tanlab.ucdenver.edu/DSigDB/DSigDBv1.0/

Genes (26):
- AHR (aryl hydrocarbon receptor)
- APAF1 (apoptotic peptidase activating factor 1)
- CASP3 (caspase 3)
- CASP7 (caspase 7)
- CBFB (core-binding factor subunit beta)
- CBR3 (carbonyl reductase 3)
- EREG (epiregulin)
- ESR1 (estrogen receptor 1)
- FEN1 (flap structure-specific endonuclease 1)
- GLS (glutaminase)
- GSTO1 (glutathione S-transferase omega 1)
- KLK7 (kallikrein related peptidase 7)
- MAPT (microtubule associated protein tau)
- MCL1 (MCL1 apoptosis regulator, BCL2 family member)
- NFE2L2 (NFE2 like bZIP transcription factor 2)
- PECR (peroxisomal trans-2-enoyl-CoA reductase)
- PIM2 (Pim-2 proto-oncogene, serine/threonine kinase)
- POLB (DNA polymerase beta)
- RACGAP1 (Rac GTPase activating protein 1)
- RECQL (RecQ like helicase)
- RUNX1 (RUNX family transcription factor 1)
- SENP6 (SUMO specific peptidase 6)
- SENP7 (SUMO specific peptidase 7)
- SENP8 (SUMO peptidase family member, NEDD8 specific)
- SUMO1 (small ubiquitin like modifier 1)
- TDP1 (tyrosyl-DNA phosphodiesterase 1)

Gene set: COUMESTROL BOSS
